Therapeutic Target Database, patented-recorded target

Drugs by highest clinical status
Patented: Undecylenic acid derivative 1

Function: Calcium-regulated non-lysosomal thiol-protease which catalyzes limited proteolysis of substrates involved in cytoskeletal remodeling and signal transduction.
EC number: EC 3.4.22.52
Class: Peptidase
Synonyms: muCANP; PIG30; Micromolar-calpain; Cell proliferation-inducing gene 30 protein; Calpain-1 large subunit; Calpain-1 catalytic subunit; Calpain mu-type; Calcium-activated neutral proteinase 1; CANPL1; CANP 1
Gene: CAPN1
Target: Calpain-1 (CAPN1)
